Organism: Homo sapiens
Source: Harmonizome dataset Pathway Commons Protein-Protein Interactions
Set type: interacting protein
Association: protein-protein associations from low-throughput or high-throughput protein-protein interaction data
Measurement: association by data aggregation

Genes (57):
ACTG1, ACTN1, ARHGEF7, ASS1, ATF5, C4BPA, CALCOCO2, CDC42, CORO1A, E2F2, EDC4, FYN, GCH1, GIT1, GRK2, GUSB, HGD, HNRNPUL1, IKBKG, KCTD5, KRT18, LAMTOR5, LMNB1, MVP, NAA10,
NFKBIB, NME2, NRF1, PAK1, PAK2, PAK3, PCLO, POLR1B, PROX1, PTK2, PXN, QPRT, RAC1, RCVRN, RUFY1, RUSC2, SAFB2, SH3GLB2, SMAD3, SPOP, SRC, TGFB1I1, TGFBR1, TNFAIP3, TNIP1,
TRAF1, TSN, UBC, UBQLN1, USHBP1, YES1, YWHAG

Set: GIT2
G protein-coupled receptor kinase interacting ArfGAP 2. This gene encodes a member of the GIT protein family, which interact with G protein-coupled receptor kinases and possess ADP-ribosylation factor (ARF) GTPase-activating protein (GAP) activity. GIT proteins traffic between cytoplasmic complexes, focal adhesions, and the cell periphery, and interact with Pak interacting exchange factor beta (PIX) to form large oligomeric complexes that transiently recruit other proteins. GIT proteins regulate cytoskeletal dynamics and participate in receptor internalization and membrane trafficking. This gene has been shown to repress lamellipodial extension and focal adhesion turnover, and is thought to regulate cell motility. This gene undergoes extensive alternative splicing to generate multiple isoforms, but the full-length nature of some of these variants has not been determined. The various isoforms have functional differences, with respect to ARF GAP activity and to G protein-coupled receptor kinase 2 binding. [provided by RefSeq, Sep 2008] (NCBI Entrez Gene Database, 9815)
Link: http://www.ncbi.nlm.nih.gov/gene/9815
